# Ovary Mixed Epithelial Carcinoma

Organism: Homo sapiens
Source: miEAA, HMDD precursor

microRNAs (2):
hsa-mir-106b hsa-mir-490
